# dUTP catabolic process (GO:0046081)

Organism: Homo sapiens
Source: miEAA, GO Annotations indirect mature

microRNAs (8):
- hsa-miR-375-3p
- hsa-miR-34a-5p
- hsa-miR-193b-3p
- hsa-miR-26b-5p
- hsa-miR-19a-3p
- hsa-miR-744-5p
- hsa-miR-19b-3p
- hsa-miR-1226-3p
